nuclear type mitochondrial complex I deficiency 29
Rattus norvegicus, Rat Genome Database disease ontology annotations

A nuclear type mitochondrial complex I deficiency that has material basis in homozygous or compound heterozygous mutation in the TMEM126B gene on chromosome 11q14.1.

Identifier: DOID:0112084
Synonyms: MC1DN29; TMEM126B-RELATED CONDITION
Parent terms: is a autosomal recessive disease; is a nuclear type mitochondrial complex I deficiency
Evidence codes: ISO sequence orthology

Genes annotated directly (2):
- Ikzf5 (IKAROS family zinc finger 5): ISO from ClinVar PMID:25741868
- Tmem126b (transmembrane protein 126B): ISO from OMIM; ISO from ClinVar PMID:17576681
